Organism: Danio rerio
Source: Gene Ontology annotations
Aspect: biological process
Evidence codes: IBA biological aspect of ancestor; IEA electronic annotation; IMP mutant phenotype

Genes annotated directly (4):
- cyp11a1.2 (cytochrome P450 family 11 subfamily A member 1, tandem duplicate 2): acts upstream of or within, IMP PMID:23671259
- fdx1b (ferredoxin 1b): acts upstream of or within, IMP PMID:26650568
- fdxr (ferredoxin reductase): involved in, IBA
- hsd3b1: involved in, IEA; IBA

Genes annotated directly: involved in, IEA (8):
fdft1, sdr42e1, cyp21a2, cyp17a1, star, nsdhl, star2, sdr42e2

Further genes annotated to more specific terms (23):
- apoa1a (apolipoprotein A1a)
- ch25h (cholesterol 25-hydroxylase)
- ch25hl1.1 (cholesterol 25-hydroxylase like 1, tandem duplicate 1)
- ch25hl1.2 (cholesterol 25-hydroxylase like 1, tandem duplicate 2)
- cyp27a1.1 (cytochrome P450, family 27, subfamily A, polypeptide 1.1)
- cyp27a1.4 (cytochrome P450, family 27, subfamily A, polypeptide 1, gene 4)
- cyp27a2 (cytochrome P450 family 27 subfamily A member 2)
- cyp27a3 (cytochrome P450 family 27 subfamily A member 3)
- cyp2r1 (cytochrome P450 family 2 subfamily R member 1)
- dhcr7 (7-dehydrocholesterol reductase)
- hsd17b1 (hydroxysteroid 17-beta dehydrogenase 1)
- hsd17b12a (hydroxysteroid 17-beta dehydrogenase 12a)
- hsd17b12b (hydroxysteroid 17-beta dehydrogenase 12b)
- hsd17b2 (hydroxysteroid 17-beta dehydrogenase 2)
- hsd17b3 (hydroxysteroid 17-beta dehydrogenase 3)
- insig1 (insulin induced gene 1)
- msmo1 (methylsterol monooxygenase 1)
- mvda (mevalonate (diphospho) decarboxylase a)
- rdh8b (retinol dehydrogenase 8b)
- si:ch1073-429i10.1 (si:ch1073-429i10.1)
- sqleb (squalene epoxidase b)
- vip (vasoactive intestinal peptide)
- zmp:0000001048 (zmp:0000001048)

GO term: steroid biosynthetic process
The chemical reactions and pathways resulting in the formation of steroids, compounds with a 1,2,cyclopentanoperhydrophenanthrene nucleus; includes de novo formation and steroid interconversion by modification.
Identifier: GO:0006694
Synonyms: steroid anabolism; steroid biosynthesis; steroid formation; steroid synthesis; steroidogenesis
Parent terms: is a steroid metabolic process; is a lipid biosynthetic process
Child terms with annotated genes: sterol biosynthetic process (11); vitamin D biosynthetic process (5); testosterone biosynthetic process (1); steroid hormone biosynthetic process (11); androst-4-ene-3,17-dione biosynthetic process (1)
